# resistance to chemicals: decreased (clomipramine)

Organism: Saccharomyces cerevisiae S288C
Source: Saccharomyces Genome Database phenotype annotations

Genes whose perturbation gives this phenotype (73):
- AFR1 (Afr1p): null, heterozygous diploid, systematic mutation set PMID:14718172
- AGP3 (amino acid permease AGP3): null, heterozygous diploid, systematic mutation set PMID:14718172
- AHP1 (thioredoxin peroxidase AHP1): null, heterozygous diploid, systematic mutation set PMID:14718172
- ALF1 (Alf1p): null, heterozygous diploid, systematic mutation set PMID:14718172
- ALG6 (dolichyl-P-Glc:Man(9)GlcNAc(2)-PP-dolichol alpha-1,3-glucosyltransferase): null, heterozygous diploid, systematic mutation set PMID:14718172
- ARF1 (Arf family GTPase ARF1): null, heterozygous diploid, systematic mutation set PMID:14718172
- ATG34 (Atg34p): null, heterozygous diploid, systematic mutation set PMID:14718172
- ATG40 (Atg40p): null, heterozygous diploid, systematic mutation set PMID:14718172
- BUL1 (ubiquitin-ubiquitin ligase BUL1): null, heterozygous diploid, systematic mutation set PMID:14718172
- CAN1 (arginine permease CAN1): null, heterozygous diploid, systematic mutation set PMID:14718172
- CAT8 (DNA-binding transcription factor CAT8): null, heterozygous diploid, systematic mutation set PMID:14718172
- CCM1 (Ccm1p): null, heterozygous diploid, systematic mutation set PMID:14718172
- CIP1 (Cip1p): null, heterozygous diploid, systematic mutation set PMID:14718172
- COS111 (Cos111p): null, heterozygous diploid, systematic mutation set PMID:14718172
- CRC1 (carnitine:acyl carnitine antiporter): null, heterozygous diploid, systematic mutation set PMID:14718172
- CUE1 (Cue1p): null, heterozygous diploid, systematic mutation set PMID:14718172
- DIT2 (putative cytochrome P450): null, heterozygous diploid, systematic mutation set PMID:14718172
- DUG1 (metallodipeptidase): null, heterozygous diploid, systematic mutation set PMID:14718172
- DYN3 (dynein light intermediate chain): null, heterozygous diploid, systematic mutation set PMID:14718172
- ERG8 (phosphomevalonate kinase): null, heterozygous diploid, systematic mutation set PMID:14718172
- EXO1 (Rad2 family nuclease EXO1): null, heterozygous diploid, systematic mutation set PMID:14718172
- FCY21 (purine-cytosine permease): null, heterozygous diploid, systematic mutation set PMID:14718172
- GPI8 (GPI-anchor transamidase): null, heterozygous diploid, systematic mutation set PMID:14718172
- HMS1 (Hms1p): null, heterozygous diploid, systematic mutation set PMID:14718172
- HSC82 (Hsp90 family chaperone HSC82): null, heterozygous diploid, systematic mutation set PMID:14718172
- HSH155 (U2 snRNP complex subunit HSH155): null, heterozygous diploid, systematic mutation set PMID:14718172
- KOG1 (ubiquitin-binding TORC1 subunit KOG1): null, heterozygous diploid, systematic mutation set PMID:14718172
- LSM12 (Lsm12p): null, heterozygous diploid, systematic mutation set PMID:14718172
- MLH1 (mismatch repair ATPase MLH1): null, heterozygous diploid, systematic mutation set PMID:14718172
- MMO1 (Mmo1p): null, heterozygous diploid, systematic mutation set PMID:14718172
- MOB2 (Mob2p): null, heterozygous diploid, systematic mutation set PMID:14718172
- MRX8 (translation initiation/elongation factor MRX8): null, heterozygous diploid, systematic mutation set PMID:14718172
- MSN5 (karyopherin MSN5): null, heterozygous diploid, systematic mutation set PMID:14718172
- MUK1 (guanine nucleotide exchange factor MUK1): null, heterozygous diploid, systematic mutation set PMID:14718172
- NCE102 (Nce102p): null, heterozygous diploid, systematic mutation set PMID:14718172
- NEO1 (aminophospholipid-translocating P4-type ATPase NEO1): null, heterozygous diploid, systematic mutation set PMID:14718172
- NFS1 (cysteine desulfurase): null, heterozygous diploid, systematic mutation set PMID:14718172
- NOC4 (ribosome biosynthesis protein NOC4): null, heterozygous diploid, systematic mutation set PMID:14718172
- PDE2 (3',5'-cyclic-nucleotide phosphodiesterase PDE2): null, heterozygous diploid, systematic mutation set PMID:14718172
- PET112 (glutamyl-tRNA(Gln) amidotransferase subunit PET112): null, heterozygous diploid, systematic mutation set PMID:14718172
- PRT1 (translation initiation factor eIF3 core subunit b): null, heterozygous diploid, systematic mutation set PMID:14718172
- PTI1 (cleavage polyadenylation factor subunit PTI1): null, heterozygous diploid, systematic mutation set PMID:14718172
- RAD9 (chromatin-binding protein RAD9): null, heterozygous diploid, systematic mutation set PMID:14718172
- RMD5 (ubiquitin-protein ligase RMD5): null, heterozygous diploid, systematic mutation set PMID:14718172
- RQC1 (Rqc1p): null, heterozygous diploid, systematic mutation set PMID:14718172
- SEC61 (translocon subunit SEC61): null, heterozygous diploid, systematic mutation set PMID:14718172
- SFH5 (Sfh5p): null, heterozygous diploid, systematic mutation set PMID:14718172
- SHE4 (She4p): null, heterozygous diploid, systematic mutation set PMID:14718172
- SKG3 (Skg3p): null, heterozygous diploid, systematic mutation set PMID:14718172
- SPS18 (Sps18p): null, heterozygous diploid, systematic mutation set PMID:14718172
- SWT21 (Swt21p): null, heterozygous diploid, systematic mutation set PMID:14718172
- TCD2 (tRNA threonylcarbamoyladenosine dehydratase): null, heterozygous diploid, systematic mutation set PMID:14718172
- TDH3 (glyceraldehyde-3-phosphate dehydrogenase (phosphorylating) TDH3): null, heterozygous diploid, systematic mutation set PMID:14718172
- TIF35 (translation initiation factor eIF3 core subunit g): null, heterozygous diploid, systematic mutation set PMID:14718172
- TRM732 (tRNA methylation protein TRM732): null, heterozygous diploid, systematic mutation set PMID:14718172
- TRR2 (thioredoxin-disulfide reductase TRR2): null, heterozygous diploid, systematic mutation set PMID:14718172
- UBC1 (E2 ubiquitin-conjugating protein UBC1): null, heterozygous diploid, systematic mutation set PMID:14718172
- UME1 (Ume1p): null, heterozygous diploid, systematic mutation set PMID:14718172
- URE2 (glutathione peroxidase): null, heterozygous diploid, systematic mutation set PMID:14718172
- YAP5 (Yap5p): null, heterozygous diploid, systematic mutation set PMID:14718172
- YEA6 (NAD+ transporter): null, heterozygous diploid, systematic mutation set PMID:14718172
- YFT2 (Yft2p): null, heterozygous diploid, systematic mutation set PMID:14718172
- YIP4 (Yip4p): null, heterozygous diploid, systematic mutation set PMID:14718172
- YKL111C: null, heterozygous diploid, systematic mutation set PMID:14718172
- YLR111W (uncharacterized protein): null, heterozygous diploid, systematic mutation set PMID:14718172
- YLR124W: null, heterozygous diploid, systematic mutation set PMID:14718172
- YLR140W: null, heterozygous diploid, systematic mutation set PMID:14718172
- YMR254C (uncharacterized protein): null, heterozygous diploid, systematic mutation set PMID:14718172
- YMR262W (putative endodeoxyribonuclease): null, heterozygous diploid, systematic mutation set PMID:14718172
- YNL195C (uncharacterized protein): null, heterozygous diploid, systematic mutation set PMID:14718172
- YNL226W: null, heterozygous diploid, systematic mutation set PMID:14718172
- YNL324W: null, heterozygous diploid, systematic mutation set PMID:14718172
- YOR292C (uncharacterized protein): null, heterozygous diploid, systematic mutation set PMID:14718172

Parent terms: is a resistance to chemicals: decreased
